Organism: Homo sapiens
Source: Harmonizome dataset DisGeNET Gene-Phenotype Associations
Set type: phenotype
Association: gene-phenotype associations curated from genetic association studies
Measurement: genetic association by data aggregation from genome-wide association and other genetic association studies

Genes (7):
LAMB3, TAF1, BTD, KMT2B, LAMC2, UBE3B, LAMA3

Gene set: Laryngismus Stridulus
Link: https://www.disgenet.org/browser/0/1/0/C4551676
